microRNA set: positive regulation of cardioblast proliferation (GO:1905062)
Species: Mus musculus
Database: miEAA, GO Annotations indirect mature

microRNAs (1):
mmu-miR-206-3p
